microRNA set: 4930579G24Rik
Species: Mus musculus
Database: miEAA, miRTarBase mature

microRNAs (14):
mmu-miR-292a-5p, mmu-miR-3470b, mmu-miR-3064-5p, mmu-miR-3087-3p, mmu-miR-5125, mmu-miR-3085-3p, mmu-miR-1188-5p, mmu-miR-1981-5p, mmu-miR-129-1-3p, mmu-miR-1896, mmu-miR-3110-5p, mmu-miR-129-2-3p, mmu-miR-290a-5p, mmu-miR-1971
